GO term: positive regulation of myeloid cell differentiation
Species: Bos taurus
Database: Gene Ontology annotations
Description: Any process that activates or increases the frequency, rate or extent of myeloid cell differentiation.
Identifier: GO:0045639
Synonyms: up regulation of myeloid cell differentiation; up-regulation of myeloid cell differentiation; upregulation of myeloid cell differentiation
Parent terms: is a positive regulation of cell differentiation; is a regulation of myeloid cell differentiation
Regulates: positively regulates myeloid cell differentiation
Child terms with annotated genes: positive regulation of myeloid leukocyte differentiation (29); positive regulation of erythrocyte differentiation (16); positive regulation of megakaryocyte differentiation (9)
Aspect: biological process
Evidence codes: IBA biological aspect of ancestor; IEA electronic annotation

Genes annotated directly (1):
- CSF3 (colony stimulating factor 3): involved in, IEA; IBA

Further genes annotated to more specific terms (51):
- ABCB10 (ATP binding cassette subfamily B member 10)
- ACVR1B (activin A receptor type 1B)
- ANKRD54 (ankyrin repeat domain 54)
- CD4 (CD4 molecule)
- CD74 (CD74 molecule)
- CSF1 (colony stimulating factor 1)
- CTNNBIP1 (catenin beta interacting protein 1)
- DCSTAMP (dendrocyte expressed seven transmembrane protein)
- DLK1 (delta like non-canonical Notch ligand 1)
- EEIG1 (estrogen-induced osteoclastogenesis regulator 1)
- ETS1 (ETS proto-oncogene 1, transcription factor)
- FADD (Fas associated via death domain)
- GATA1 (GATA binding protein 1)
- GLUL (glutamate-ammonia ligase)
- HAX1 (HCLS1 associated protein X-1)
- HCLS1 (hematopoietic cell-specific Lyn substrate 1)
- HMGB2 (high mobility group box 2)
- IFNG (interferon gamma)
- IL12B (interleukin 12B)
- IL17A (interleukin 17A)
- IL23A (interleukin 23 subunit alpha)
- IL34 (interleukin 34)
- INHBA (inhibin subunit beta A)
- ISG15 (ISG15 ubiquitin like modifier)
- KDM1A (lysine demethylase 1A)
- LEF1 (lymphoid enhancer binding factor 1)
- MED1 (mediator complex subunit 1)
- MTURN (maturin, neural progenitor differentiation regulator homolog)
- NCKAP1L (NCK associated protein 1 like)
- NOTCH2 (notch receptor 2)
- OCSTAMP (osteoclast stimulatory transmembrane protein)
- PITHD1 (PITH domain containing 1)
- PLA2G3 (phospholipase A2 group III)
- POU4F1 (POU class 4 homeobox 1)
- POU4F2 (POU class 4 homeobox 2)
- PPP3CA (protein phosphatase 3 catalytic subunit alpha)
- PRKCA (protein kinase C alpha)
- RAB7B (RAB7B, member RAS oncogene family)
- RCOR1 (REST corepressor 1)
- RHEX (regulator of hemoglobinization and erythroid cell expansion)
- RIPK1 (receptor interacting serine/threonine kinase 1)
- SCIN (scinderin)
- STAT3 (signal transducer and activator of transcription 3)
- STAT5B (signal transducer and activator of transcription 5B)
- TAL1 (TAL bHLH transcription factor 1, erythroid differentiation factor)
- TESC (tescalcin)
- TGFB1 (transforming growth factor beta 1)
- THPO (thrombopoietin)
- TNFRSF11A (TNF receptor superfamily member 11a)
- TNFSF11 (TNF superfamily member 11)
- TRAF6 (TNF receptor associated factor 6)
